AUAAAGU
Homo sapiens, miEAA, miRBase Seed family mature

microRNAs (2):
- hsa-miR-5590-3p
- hsa-miR-142-5p
